Therapeutic Target Database, clinical trial target

Drugs by highest clinical status
Phase 1: ABT-413

Function: Fodrin, which seems to be involved in secretion, interacts with calmodulin in a calcium-dependent manner and is thus candidate for the calcium-dependent movement of the cytoskeleton at the membrane.
Synonyms: Spectrin, non-erythroid beta chain 1; Spectrin beta chain, non-erythrocytic 1; SPTB2; Fodrin beta chain; Beta-II spectrin
Gene: SPTBN1
Target: Spectrin non-erythroid beta chain 1 (SPTBN1)
